Relations of Homo sapiens CGB7 in curated interaction databases, through Pathway Commons

CGB7 interacts with CGA (DIP/HPRD) [PMID 7922031, 10373373, 10563789]; DDX39A (BioGRID) [PMID 32393512]; LHCGR (HPRD) [PMID 2254302].